Relations of Homo sapiens ALKBH3 in MSigDB transcription factor motif sets, through Pathway Commons

ALKBH3 has its expression controlled by GATA1; GFI1.